Disease: invasive aspergillosis
Species: Drosophila melanogaster
Database: Alliance of Genome Resources disease annotations
Description: An aspergillosis that is a serious fungal infection of the lung with pneumonia caused by Aspergillus, which spreads to other parts of the body through bloodstream in patients with acute leukemia and recipients of tissue transplants. Clinical symptoms include pulmonary nodules and hemorrhage.
Identifier: DOID:0050073
Synonyms: Allergic Bronchopulmonary Mycoses; Allergic Bronchopulmonary Mycosis; Aspergilloses, Lung; Bronchopulmonary Aspergillose; Bronchopulmonary Aspergilloses; Bronchopulmonary Aspergillosis
Parent terms: is a aspergillosis; is a Invasive Fungal Infections
Evidence codes: IEA electronic annotation

Associated genes (19):
- Cyp18a1 (Cytochrome P450 18a1): implicated via orthology, IEA based on CYP2C19 (Hsa)
- Cht5 (Chitinase 5): marker via orthology, IEA based on Chia (Rno)
- Cht2 (Chitinase 2): marker via orthology, IEA based on Chia (Rno)
- lectin-24A (lectin-24A): implicated via orthology, IEA based on CD209 (Hsa)
- Cht9 (Chitinase 9): marker via orthology, IEA based on Chia (Rno)
- Cht10 (Chitinase 10): implicated via orthology, IEA based on Chit1 (Rno)
- Idgf1 (Imaginal disc growth factor 1): implicated via orthology, IEA based on Chit1 (Rno)
- Cht4 (Chitinase 4): marker via orthology, IEA based on Chia (Rno) | implicated via orthology, IEA based on Chit1 (Rno)
- tfc (triforce): implicated via orthology, IEA based on CD209 (Hsa)
- Cyp305a1 (Cytochrome P450 305a1): implicated via orthology, IEA based on CYP2C19 (Hsa)
- Tehao (tehao): implicated via orthology, IEA based on TLR4 (Hsa)
- Cyp303a1 (Cytochrome P450 303a1): implicated via orthology, IEA based on CYP2C19 (Hsa)
- lectin-46Cb (lectin-46Cb): implicated via orthology, IEA based on CD209 (Hsa)
- CG18659 (uncharacterized protein): implicated via orthology, IEA based on DENND1B (Hsa)
- Cht8 (Chitinase 8): implicated via orthology, IEA based on Chit1 (Rno) | marker via orthology, IEA based on Chia (Rno)
- Cht11 (Chitinase 11): implicated via orthology, IEA based on Chit1 (Rno)
- Tl (Toll): implicated via orthology, IEA based on TLR4 (Hsa)
- CG14866 (uncharacterized protein): implicated via orthology, IEA based on CD209 (Hsa)
- Cyp304a1 (Cytochrome P450 304a1): implicated via orthology, IEA based on CYP2C19 (Hsa)
